Organism: Mus musculus
Source: TransmiR v3, ChIP-seq

Level 1: binding at a predicted promoter (1):
- mmu-mir-101c

Transcription factor: Ovol1 (ovo like zinc finger 1)
